SMARCA2 (Homo sapiens): relations recorded in MSigDB transcription factor motif sets

SMARCA2 has its expression controlled by ALX1; ATP12A; BPTF; CDC5L; CEBPA; CEBPB; DBP; FOXA1; FOXF2; FOXI1; FOXJ1; FOXO4; JUN; LEF1; MAFG; MAZ; MEF2A; MEIS1; MTF1; MYB; NF1; NFE2L1; NKX2-1; PAX4; PDX1.
SMARCA2 has its expression controlled by PITX2; POU2F1; POU3F1; POU3F2; PTF1A; REPIN1; SP1; TCF3; TEAD1; TFAP4; TFCP2; TP53; TRAF4; VSX1; ZEB1; ZNF384.